microRNA set: SLC12A3
Species: Homo sapiens
Database: miEAA, miRTarBase mature

microRNAs (18):
hsa-miR-4469, hsa-miR-5680, hsa-miR-4780, hsa-miR-136-5p, hsa-miR-2355-3p, hsa-miR-4329, hsa-miR-623, hsa-miR-6780b-3p, hsa-miR-676-3p, hsa-miR-7113-3p, hsa-miR-6867-3p, hsa-miR-4524a-3p, hsa-miR-335-5p, hsa-miR-4287, hsa-miR-519e-5p, hsa-miR-629-3p, hsa-miR-515-5p, hsa-miR-4685-3p
